Organism: Danio rerio
Source: FishEnrichr library GO Biological Process GeneRIF Predicted zscore
Set type: genes predicted for the term from their co-expression with genes already linked to it

Genes (86):
- slc16a7 (solute carrier family 16 member 7)
- gpx4a (glutathione peroxidase 4a)
- gas6 (growth arrest specific 6)
- ctsk (cathepsin K)
- gcgra (glucagon receptor a)
- pgrmc1 (progesterone receptor membrane component 1)
- met (MET proto-oncogene, receptor tyrosine kinase)
- loxl3b (lysyl oxidase like 3b)
- slco1d1 (solute carrier organic anion transporter family, member 1D1)
- creb3l2 (cAMP responsive element binding protein 3 like 2)
- hspg2 (heparan sulfate proteoglycan 2)
- cyp26b1 (cytochrome P450 family 26 subfamily B member 1)
- kank3 (KN motif and ankyrin repeat domains 3)
- apoa4b.1 (apolipoprotein A4 b, tandem duplicate 1)
- il6st (interleukin 6 cytokine family signal transduce)
- tfr2 (transferrin receptor 2)
- slc26a2 (solute carrier family 26 member 2)
- cldn15lb (claudin 15-like b)
- tgfb1a (transforming growth factor, beta 1a)
- tgfb3 (transforming growth factor, beta 3)
- plxnb2a.1 (plexin b2a, tandem duplicate 1)
- col1a1b (collagen, type I, alpha 1b)
- foxo1a (forkhead box O1 a)
- mmp14a (matrix metallopeptidase 14a (membrane-inserted))
- fn1b (fibronectin 1b)
- dusp6 (dual specificity phosphatase 6)
- myo1ea (myosin IEa)
- adgrg6 (adhesion G protein-coupled receptor G6)
- leg1.2 (liver-enriched gene 1, tandem duplicate 2)
- pkd2 (polycystic kidney disease 2)
- igf2b (insulin like growth factor 2b)
- quob (quattro b)
- abcc4 (ATP binding cassette subfamily C member 4 (PEL blood group))
- eng (endoglin)
- ltbp3 (latent transforming growth factor beta binding protein 3)
- epas1b (endothelial PAS domain protein 1b)
- elovl2 (ELOVL fatty acid elongase 2)
- dio2 (iodothyronine deiodinase 2)
- gamt (guanidinoacetate N-methyltransferase)
- mmp14b (matrix metallopeptidase 14b (membrane-inserted))
- myo1b (myosin IB)
- cdo1 (cysteine dioxygenase, type I)
- cdon (cell adhesion associated, oncogene regulated)
- ccdc80 (coiled-coil domain containing 80)
- f10 (coagulation factor X)
- myo1cb (myosin Ic, paralog b)
- myo5b (myosin VB)
- socs3a (suppressor of cytokine signaling 3a)
- leg1.1 (liver-enriched gene 1, tandem duplicate 1)
- lrp5 (low density lipoprotein receptor-related protein 5)
- agt (angiotensinogen)
- esr2b (estrogen receptor 2b)
- ar (androgen receptor)
- itga8 (integrin subunit alpha 8)
- il4r.1 (interleukin 4 receptor, tandem duplicate 1)
- tbx2b (T-box transcription factor 2b)
- cd2ap (CD2 associated protein)
- optn (optineurin)
- mmp2 (matrix metallopeptidase 2)
- igfbp2a (insulin like growth factor binding protein 2a)
- cavin1b (caveolae associated protein 1b)
- tm4sf5 (transmembrane 4 L six family member 5)
- dio1 (iodothyronine deiodinase 1)
- cat (catalase)
- sdc2 (syndecan 2)
- hsd17b4 (hydroxysteroid 17-beta dehydrogenase 4)
- angptl3 (angiopoietin like 3)
- shbg (sex hormone-binding globulin)
- furina (furin, paired basic amino acid cleaving enzyme a)
- rbp4 (retinol binding protein 4, plasma)
- pdgfrb (platelet-derived growth factor receptor, beta polypeptide)
- gna12a (G protein subunit alpha 12a)
- itgb1a (integrin subunit beta 1a)
- erbb2 (erb-b2 receptor tyrosine kinase 2)
- rhoua (ras homolog family member Ua)
- zbtb4 (zinc finger and BTB domain containing 4)
- foxa2 (forkhead box A2)
- ghrb (growth hormone receptor b)
- igf1 (insulin like growth factor 1)
- cav1 (caveolin 1)
- foxo4 (forkhead box O4)
- hamp (hepcidin antimicrobial peptide)
- apoba (apolipoprotein Ba)
- tfa (transferrin-a)
- ddit3 (DNA damage inducible transcript 3)
- aldh1l1 (aldehyde dehydrogenase 1 family, member L1)

Gene list: regulation of insulin-like growth factor receptor signaling pathway (GO:0043567)
